Transcription factor: ZSCAN16 (zinc finger and SCAN domain containing 16)
Species: Homo sapiens
Database: ChEA3 tissue library, other lower GI
Content: genes co-expressed with the factor in samples of this tissue

Co-expressed genes (300):
PEX7, KBTBD3, AGBL3, PTER, PRORSD1P, CCDC110, SNRNP48, VPS29, MCTS2, CCDC39, GTF2IP23, CEP70, ZDHHC23, GNRH1, RUNDC3B, STX19, ZNF433, NUDT16L2P, RIPK2, MEIG1, ZNF175, RLIG1, KLRC4, RMDN1, BET1,
TAF13, KLHL14, LACC1, ETFRF1, STXBP6, UCHL5, KLHL31, USP16, SEPTIN14, ZNF823, ODR4, SLC35F2, AP000295.9, ENPP4, BCO2, ANKRD49, WDSUB1, CCT8P1, FAM169BP, THNSL1, SPDYA, ZNF763, RP3-382I10.7, ZNF419, GTF2E1,
IMPG2, FSBP, MASP2, ZNF615, ENPP5, UBE2K, CCDC148, MATCAP2, CYP2R1, AP1S3, RBM41, ECHDC1, CTAGE15, MTND5P11, AC005336.4, CLHC1, ZNF681, CARF, CERT1, NUP62CL, MPP4, FSD1L, PHEX, KLLN, IFNE,
ZNF195, ARFIP1, MTND4P23, RP11-526D8.11, NAT1, RP11-536L3.4, UFM1, IMPG1, GTSF1, PIGA, RP11-110I1.5, FOXD4L5, PAIP1P1, MKRN2OS, AC069282.6, FRG1GP, UTS2B, SMKR1, CD58, TAFA2, AFTPH, AKAP19, NEK1, SLC41A2, PLSCR2,
ZNF852, LACTB2, CTD-3105H18.4, THAP6, METTL14, BRAFP1, CNTN3, EMC2, TOB1, MLLT10P1, SANBR, ZNF582, ARL13A, PYHIN1, FNBP1L, MAGOH2P, ERI2, AC008746.5, SLC10A6, CCDC121, TLR3, LANCL3, CTD-2062F14.2, PSMD12, GCFC2,
AACSP1, TSGA10, ZNF546, ZNF253, ZNF439, MIX23, ZNF443, FAM217A, PP2D1, GAD1, LRRC39, ILDR1, ZNF214, GMFB, CCDC43, TRIM34, SNX16, RAB4A, GTF2H2C_2, RP11-694O4.1, TBP, DNAJC28, SLC22A16, RP3-468K18.6, RP13-210D15.8,
GOLGA8S, DENR, MTND5P19, KLHDC1, ORC2, FASTKD3, ELOCP19, RNF141, TMEM167B, IRAK4, RP11-632K20.7, SLFN12, PRRG4, FAM47E, METTL18, CNOT11, FBXO8, GDPD1, TRMT13, RP11-311P8.2, SLC68A2P, CKMT2, RPL36AP43, CDKN2AIP, RP11-397J20.1,
TAS2R20, NRG4, TYW5, ZBED8, SMC5, LRIT3, GORAB, RP4-657E11.10, IFT74, ZNF182, RP5-1147A1.2, PRSS16, ARV1, SOCS4, PDCD2, AC007000.10, C5orf24, MEIOB, FCF1P2, DEPDC1B, PHOSPHO2, KRT26, ZNF391, TLR5, TCEANC,
MTRF1, FAABTP, OTUD6B, CTD-2561J22.2, SCYL3, RP11-182N22.7, ZNF670, RP11-49C9.2, OSTCP1, ABRACL, CCT6A2P, RP11-585F1.6, CFAP91, MTND4P26, MZT1, NME5, RAD9B, CCDC82, MTBP, RDH14, AASDH, RALA, TRIM60P18, AC008914.1, RP11-255H23.5,
DMRTA1, QNG1, CTC-493P15.2, ATF1, C2orf15, AL354822.1, TMEM267, ELMOD2, SMIM30, LCA5, GPR85, MT-ATP8, GRIN3A, FASTKD1, RAD17, ZNF136, CCDC66, AC074141.3, ZNF85, VCPKMT, RP11-255E6.5, CCDC83, CTA-246H3.11, ZNF879, LSMEM1,
DCD, VN1R83P, KRT17P5, DEPDC4, THAP1, EIF4EP1, RP11-366M4.11, STAM2, IL12B, RP11-517P14.7, ING3, NMRK1, CALM2P2, RP11-350E12.4, PPIL3, NRBF2P5, UBE2V2P3, RP11-313J2.1, ZFAND6, TPM3P9, ZNF597, TEX56P, RBM44, RP11-603J24.9, CHORDC1,
MTFR1, PYROXD1, ZNF326, CTD-2623N2.3, RP11-295H24.3, RP11-278C7.1, RP11-586E1.1, SETP17, MTND5P25, PCNP, SOCS5P4, ALG6, RP11-963H4.2, TXNL1, SCRN3, RRH, STYK1, AL356053.1, SLC10A5, POPDC3, UBE2B, TAS2R6P, NDUFAF6, ZNF625-ZNF20, NME9
